# distal arthrogryposis type 1B

Organism: Rattus norvegicus
Source: Alliance of Genome Resources disease annotations
Evidence codes: IEA electronic annotation

A distal arthrogryposis type 1 that has material basis in heterozygous mutation in the MYBPC1 gene on chromosome 12q23.2.

Associated genes (1):
- Mybpc1 (myosin binding protein C1): implicated via orthology, IEA based on MYBPC1 (Hsa)

Identifier: DOID:0111598
Synonyms: DA1B
Parent terms: is a autosomal dominant disease; is a distal arthrogryposis type 1
